regulation of mitochondrial membrane permeability (GO:0046902)
Caenorhabditis elegans, WormEnrichr library Coexpression Predicted GO Biological Process 2018

Set type: genes predicted for the term from their co-expression with genes already linked to it

Genes (200):
scrm-6, frk-1, snf-9, wht-5, ZK970.8, T06C10.3, Y71F9AL.2, C50F4.10, C02G6.2, Y69E1A.3, C27D8.1, F25F2.1, W01B6.5, twk-37, F33D11.7, B0207.7, ZC581.7, Y43C5B.2, D2045.5, fog-3, W02B12.12, F59A6.4, Y39G8C.2, elo-8, C55B7.10,
C34B2.3, C10G11.8, F41G3.5, marc-2, kin-24, Y106G6D.4, C14C10.1, Y69F12A.1, C05C12.1, ZK1251.3, dot-1.3, cysl-4, kin-21, R10D12.10, spe-6, ZK945.8, glna-3, cgt-3, ZK354.6, gsp-3, F38E1.3, snf-7, glct-6, F32B4.2, T15B12.2,
Y106G6E.1, ggtb-1, C55C3.4, cnnm-4, cpb-1, spe-17, ant-1.3, R13H9.6, K07A3.3, cdc-25.4, bre-3, abhd-5.2, K06H7.8, K09E4.1, C09D4.3, F59A3.8, W06F12.3, Y92H12A.2, F35C11.3, C14A4.13, T05C12.1, anp-1, T25B9.4, him-3, B0218.5,
T21G5.1, nkb-2, ZK507.1, F26A1.3, C33F10.12, gsp-4, C18H7.4, rpn-6.2, K09B11.5, W03A5.1, C28A5.6, C27A7.5, mib-1, Y116A8C.24, Y38H8A.4, ZK507.3, ttbk-8.2, kmo-2, dhhc-12, snf-5, B0524.2, cas-2, C27D6.11, acl-13, abt-1,
ZC581.2, C56A3.8, T05A7.6, M7.7, C08F8.6, R11E3.1, F53C3.1, C25A8.5, ZK666.8, snf-10, F36H12.9, pck-3, spe-10, gen-1, marc-1, wht-8, fer-1, gskl-2, acdh-8, tag-191, F23C8.8, T25B9.5, scrm-5, F22B3.8, W03G9.5,
C28F5.4, kin-26, T09B4.7, C03C10.2, K11C4.1, ncr-2, F26E4.5, kin-5, alg-3, spe-19, spe-15, scrm-7, spe-55, cbs-2, glo-4, Y52D5A.2, ZK622.1, cnnm-5, F23C8.7, ttbk-2.1, spe-5, clp-3, C35E7.10, ant-1.4, tag-314,
clp-6, gcy-2, catp-4, D2024.1, pas-2, C06A8.6, Y47G6A.13, M05D6.1, cpb-2, C49C8.1, F37A4.5, ZK354.2, spe-12, H05L14.1, elo-7, F21F3.2, spe-4, wht-4, uggt-2, spe-41, spe-8, ctl-3, kin-35, ttbk-2.2, wht-6,
R05H5.4, msp-38, fecl-1, ttbk-8.1, T05F1.8, C56G2.5, fis-1, dhhc-6, spe-21, snf-2, F56F4.3, tag-344, rnh-1.1, abt-5, his-70, cyc-2.2, T19D12.5, F57B9.8, alg-4, nape-2, sulp-6, F26A1.4, scrm-8, msp-77, T11F8.4
